Kinase: AXL (AXL receptor tyrosine kinase)
Organism: Homo sapiens
Source: KEA3, PhosD.All library
Content: substrates predicted by PhosD

Predicted substrates (16):
- AXL (AXL receptor tyrosine kinase)
- CHD7 (chromodomain helicase DNA binding protein 7)
- ATR (ATR checkpoint kinase)
- LCK (LCK proto-oncogene, Src family tyrosine kinase)
- KDM1A (lysine demethylase 1A)
- ZEB2 (zinc finger E-box binding homeobox 2)
- MTA2 (metastasis associated 1 family member 2)
- CDK7 (cyclin dependent kinase 7)
- SIX3 (SIX homeobox 3)
- DNMT1 (DNA methyltransferase 1)
- MTA1 (metastasis associated 1)
- SRC (SRC proto-oncogene, non-receptor tyrosine kinase)
- IL2RG (interleukin 2 receptor subunit gamma)
- CSNK1G2 (casein kinase 1 gamma 2)
- TNK2 (tyrosine kinase non receptor 2)
- LRRK2 (leucine rich repeat kinase 2)
